Organism: Homo sapiens
Source: Harmonizome dataset DisGeNET Gene-Disease Associations
Set type: disease
Association: gene-disease associations curated from genetic association studies
Measurement: genetic association by data aggregation from genome-wide association and other genetic association studies

Genes (7):
CASP8, CDKN1A, LGALS3, RFX1, RO60, SLC12A9, TNFRSF13C

Gene set: Lupus-Like Syndrome
Link: https://www.disgenet.org/browser/0/1/0/C0919715
